# regulation of regulatory T cell differentiation

Organism: Sus scrofa
Source: Gene Ontology annotations
Aspect: biological process
Evidence codes: IBA biological aspect of ancestor

Any process that modulates the frequency, rate or extent of differentiation of regulatory T cells.

Genes annotated directly (1):
- FANCA (FA complementation group A): involved in, IBA

Further genes annotated to more specific terms (13):
AMBRA1, CTLA4, DUSP10, FOXO3, FOXP3, IL4I1, IRF1, KAT5, KLHL25, LAG3, MDK, SOX12, TGFB1

Identifier: GO:0045589
Synonyms: regulation of regulatory T lymphocyte differentiation; regulation of regulatory T-cell differentiation; regulation of regulatory T-lymphocyte differentiation; regulation of suppressor T cell differentiation; regulation of suppressor T lymphocyte differentiation; regulation of suppressor T-cell differentiation
Parent terms: is a regulation of T cell differentiation
Regulates: regulates regulatory T cell differentiation
Child terms with annotated genes: regulation of CD4-positive, CD25-positive, alpha-beta regulatory T cell differentiation (1); negative regulation of regulatory T cell differentiation (4); positive regulation of regulatory T cell differentiation (9)
